microRNA set: Bhmt2
Species: Mus musculus
Database: miEAA, miRTarBase mature

microRNAs (3):
mmu-miR-495-3p mmu-miR-1192 mmu-miR-128-3p
